Organism: Homo sapiens
Source: DGIdb

Targets (10):
- CYP2D6 (cytochrome P450 family 2 subfamily D member 6 (gene/pseudogene)): FDA
- GABRQ (gamma-aminobutyric acid type A receptor subunit theta): PharmGKB
- GABRA6 (gamma-aminobutyric acid type A receptor subunit alpha6): PharmGKB
- GRIK4 (glutamate ionotropic receptor kainate type subunit 4): PharmGKB
- SLC6A4 (solute carrier family 6 member 4): inhibitor; GuideToPharmacology, TEND, TTD, TdgClinicalTrial
- GABRP (gamma-aminobutyric acid type A receptor subunit pi): PharmGKB
- BDNF (brain derived neurotrophic factor): NCI
- SLC6A2 (solute carrier family 6 member 2): inhibitor; GuideToPharmacology, PharmGKB, TEND, TTD, TdgClinicalTrial
- HTR7 (5-hydroxytryptamine receptor 7): PharmGKB
- GRIA3 (glutamate ionotropic receptor AMPA type subunit 3): PharmGKB

Compound: VENLAFAXINE
